Organism: Rattus norvegicus
Source: Gene Ontology annotations
Aspect: molecular function
Evidence codes: ISO sequence orthology

Genes annotated directly (1):
- Pls3 (plastin 3): enables, ISO

GO term: structural constituent of presynaptic actin cytoskeleton
The action of a molecule that contributes to the structural integrity of a presynaptic actin cytoskeleton.
Identifier: GO:0098699
Parent terms: is a structural constituent of cytoskeleton; is a structural constituent of presynapse
